Toll-like receptor 4 binding (GO:0035662)
Mus musculus, miEAA, GO Annotations indirect mature

microRNAs (13):
- mmu-miR-129-1-3p
- mmu-miR-129-2-3p
- mmu-miR-129-5p
- mmu-miR-149-5p
- mmu-miR-1896
- mmu-miR-3064-5p
- mmu-miR-3085-3p
- mmu-miR-342-3p
- mmu-miR-433-3p
- mmu-miR-465a-5p
- mmu-miR-465b-5p
- mmu-miR-465c-5p
- mmu-miR-877-5p
